CPNE1 (Homo sapiens): relations recorded in curated interaction databases

CPNE1 interacts with ACTB (BioGRID/HPRD) [PMID 12522145]; AHCY (IntAct) [PMID 28877994]; APEX1 (BioGRID) [PMID 28986522]; ARRB2 (IntAct/BioGRID) [PMID 17620599]; ATF2 (BIND) [PMID 15546613]; BAG3 (BioGRID) [PMID 23824909]; BCOR (HPRD) [PMID 12522145]; BRD4 (BioGRID) [PMID 32416067, 35987950]; BUB3 (IntAct/BioGRID) [PMID 21988832]; CCDC22 (HPRD) [PMID 12522145]; CDA (BioGRID) [PMID 26344197]; CDC42 (BioGRID) [PMID 31871319]; CDKN2A (IntAct) [PMID 34591642]; CFTR (IntAct/BioGRID) [PMID 26618866, 29924966, 36012204]; COPS5 (BioGRID) [PMID 29448099]; CPNE4 (HPRD) [PMID 12522145]; CREBBP (BIND) [PMID 15616580]; CSAG1 (IntAct) [PMID 32761762]; CSAG2 (IntAct) [PMID 32761762]; CSAG3 (IntAct) [PMID 32761762]; CTTN (IntAct) [PMID 28877994]; CUL3 (BioGRID) [PMID 35563538]; E2F1 (BIND) [PMID 10766737, 11799067]; E2F2 (BIND) [PMID 10766737]; E2F3 (BIND) [PMID 10766737].
CPNE1 interacts with E2F4 (BIND) [PMID 10766737, 11799067, 15525513, 15782160]; ELP3 (BIND) [PMID 15616580]; EMC4 (BioGRID) [PMID 27342126]; ERBB2 (BIND) [PMID 15380516]; EZR (BioGRID) [PMID 35831314]; FN1 (IntAct/BioGRID) [PMID 19738201]; GABARAPL2 (BioGRID) [PMID 35831314]; GDI2 (BioGRID) [PMID 35831314]; H3-3A (BIND) [PMID 15616580]; H3-3B (BIND) [PMID 15616580]; HDAC6 (BioGRID) [PMID 35676659]; HDLBP (BioGRID) [PMID 36244648]; HNRNPH1 (BioGRID) [PMID 17643375]; HSPA8 (BioGRID) [PMID 32687490]; IFI35 (BIND) [PMID 15380516]; INS (BioGRID) [PMID 32457219]; JUN (BIND) [PMID 15546613]; KLK5 (IntAct/BioGRID) [PMID 26186194, 28514442]; LHX6 (IntAct/BioGRID) [PMID 32296183]; LIG4 (BioGRID) [PMID 22990118]; MAGEA3 (BioGRID) [PMID 31267705]; MAP2K1 (HPRD) [PMID 12522145]; MYCBP (HPRD) [PMID 12522145]; NAPA (IntAct) [PMID 28877994]; NAPG (IntAct) [PMID 28877994].
CPNE1 interacts with NEDD4L (BioGRID) [PMID 34743202]; NEK7 (IntAct/BioGRID) [PMID 32707033]; NHLRC2 (BioGRID) [PMID 30397336]; NTRK1 (BioGRID) [PMID 25921289]; PDCD6 (HPRD) [PMID 12522145]; PHGDH (IntAct) [PMID 28877994]; PITPNM2 (HPRD) [PMID 12522145]; PLEKHA7 (IntAct) [PMID 28877994]; POLR2A (BIND) [PMID 15899964]; PPP5C (HPRD) [PMID 12522145]; PRKN (BioGRID) [PMID 35256949, 35509820, 35987950]; PYGB (BioGRID) [PMID 22939629]; RAF1 (BioGRID) [PMID 36244648]; RALBP1 (HPRD) [PMID 12522145]; RBL2 (BIND) [PMID 10766737, 15525513]; RDX (HPRD) [PMID 12522145]; RPN1 (IntAct) [PMID 28877994]; RPRD1B (IntAct) [PMID 28877994]; RPSA (IntAct) [PMID 28877994]; RRBP1 (IntAct) [PMID 28877994]; RSPRY1 (IntAct) [PMID 28877994]; SAFB (IntAct) [PMID 28877994]; SDC4 (IntAct) [PMID 28877994]; SDHA (BioGRID) [PMID 26344197]; SEC13 (IntAct) [PMID 28877994].
CPNE1 interacts with SEC23A (IntAct) [PMID 28877994]; SEC23B (IntAct) [PMID 28877994]; SEC24C (IntAct) [PMID 28877994]; SEH1L (IntAct) [PMID 28877994]; SEMA7A (IntAct) [PMID 28877994]; SEPHS1 (IntAct) [PMID 28877994]; SEPTIN2 (IntAct) [PMID 28877994]; SEPTIN7 (IntAct) [PMID 28877994]; SERPINH1 (IntAct) [PMID 28877994]; SET (IntAct) [PMID 28877994]; SETD1A (IntAct) [PMID 28877994]; SF1 (IntAct) [PMID 28877994]; SFPQ (IntAct) [PMID 28877994]; SGF29 (IntAct) [PMID 28877994]; SGTA (IntAct) [PMID 28877994]; SH3GL1 (IntAct) [PMID 28877994]; SH3KBP1 (IntAct) [PMID 28877994]; SHKBP1 (IntAct) [PMID 28877994]; SIPA1L3 (IntAct) [PMID 28877994]; SKIL (HPRD) [PMID 12522145]; SLBP (IntAct) [PMID 28877994]; SMARCA4 (BIND) [PMID 15616580]; SMN1 (IntAct) [PMID 28877994]; SMN2 (IntAct) [PMID 28877994]; SMTN (IntAct) [PMID 28877994].
CPNE1 interacts with SNRNP70 (IntAct) [PMID 28877994]; SNW1 (IntAct) [PMID 28877994]; SNX9 (IntAct) [PMID 28877994]; SORBS1 (IntAct) [PMID 28877994]; SORBS2 (IntAct) [PMID 28877994]; SORBS3 (IntAct/BioGRID) [PMID 32296183]; SPINT1 (IntAct) [PMID 28877994]; SPTAN1 (IntAct) [PMID 28877994]; SPTBN1 (IntAct/HPRD) [PMID 12522145, 28877994]; SQSTM1 (IntAct) [PMID 28877994]; SRC (IntAct) [PMID 28877994]; SRRM2 (IntAct) [PMID 28877994]; SRRT (IntAct) [PMID 28877994]; SSR1 (IntAct) [PMID 28877994]; ST13 (BioGRID) [PMID 22939629]; STK3 (IntAct/BioGRID) [PMID 21988832]; STOML2 (IntAct) [PMID 28877994]; STON2 (IntAct) [PMID 28877994]; TAF1 (BIND) [PMID 15899964]; TENT5C (BioGRID) [PMID 32963011]; TIMM13 (BioGRID) [PMID 22939629]; TRIM25 (BioGRID) [PMID 29117863]; TRIM67 (BioGRID) [PMID 36215168]; TTLL12 (BioGRID) [PMID 22939629]; UBE2M (BioGRID/HPRD) [PMID 12522145].
CPNE1 interacts with UIMC1 (IntAct/BioGRID) [PMID 19615732]; WDR5 (BioGRID) [PMID 33022573]; WTAP (HPRD) [PMID 12522145]; YWHAZ (IntAct) [PMID 15161933]; ZRANB1 (BioGRID) [PMID 35944360].